# diabetes type 1

Organism: Homo sapiens
Source: Enrichr library Enrichr Users Contributed Lists 2020
Set type: gene lists contributed by users
Resource: https://maayanlab.cloud/Enrichr

Genes (104):
ABCA8 ABR ACAA2 ADRA1A ADRA1B ALDH5A1 AMPH AMZ2 ANAPC5 ARHGAP5 ARHGEF10L ARSG ATG2A ATP10A BCL9 CAMKK2 CCDC88B CCNA2 CDC42BPG CEP152 CEP55 CNST COL22A1 CSF1R CUX1
CYP2C18 CYP2C19 CYP2C9 DBX1 EML6 ERBB4 ESRRA FAM135B FAM20A GATM GOLIM4 GPLD1 GRIN3A HELLS HNF1A HPSE2 HSD17B7 IL1RAP ITGB6 KCNQ5 KLK13 LATS2 LRP1B LRWD1 MAN2A1
MAP4K2 MRS2 MTUS1 MYO5B NAT1 NAT2 NCOR2 NOC3L NRXN2 NRXN3 OR10S1 OR8G5 ORAI2 P2RX4 P2RX7 PCM1 PDZRN3 PKIB PLA2R1 PLCE1 PRSS38 PTDSS1 PYROXD2 R3HCC1L RAB27B
RASA4 RASA4B RASGRP2 RBCK1 RPL3L RPS6KA4 SCD SDC2 SERPINA11 SERPINA9 SHC4 SHF SLC28A1 SLC9A2 SLIT3 SMYD3 SNAP47 SNX4 SYVN1 TBX5 TCF12 TM7SF2 TNFSF11 TPMT TRIM35
TYR VEGFB VPS41 XRCC4
